positive regulation of translational fidelity
Rattus norvegicus, Gene Ontology annotations

Any process that increases the ability of the translational apparatus to interpret the genetic code.

Identifier: GO:0045903
Synonyms: up regulation of translational fidelity; up-regulation of translational fidelity; upregulation of translational fidelity
Parent terms: is a regulation of translational fidelity; is a positive regulation of translation
Aspect: biological process
Evidence codes: ISO sequence orthology

Genes annotated directly (1):
- Cdk5rap1 (CDK5RAP1 mitochondrial tRNA methylthiotransferase): acts upstream of or within, ISO
